# protein asparagine deamidase activity

Organism: Sus scrofa
Source: Gene Ontology annotations
Aspect: molecular function
Evidence codes: IEA electronic annotation

Catalysis of the reaction: L-asparaginyl-[protein] + H2O = L-aspartyl-[protein] + NH4+.

Genes annotated directly (1):
- CTPS1 (CTP synthase 1): enables, IEA

Further genes annotated to more specific terms (3):
A0A287BJI5, NTAN1, NTAQ1

Identifier: GO:0160260
Parent terms: is a hydrolase activity, acting on carbon-nitrogen (but not peptide) bonds, in linear amides; is a catalytic activity, acting on a protein
Child terms with annotated genes: protein-N-terminal asparagine amidohydrolase activity (3); histone H1 asparagine deamidase activity (1)
